Organism: Rattus norvegicus
Source: Alliance of Genome Resources disease annotations
Evidence codes: IEA electronic annotation

Associated genes (1):
- Klf11 (KLF transcription factor 11): implicated via orthology, IEA based on KLF11 (Hsa)

Disease: maturity-onset diabetes of the young type 7
A maturity-onset diabetes of the young that has material basis in heterozygous mutation in the KLF11 gene on chromosome 2p25.
Identifier: DOID:0111106
Synonyms: MODY7
Parent terms: is a maturity-onset diabetes of the young
